combined oxidative phosphorylation deficiency
Caenorhabditis elegans, Alliance of Genome Resources disease annotations

A mitochondrial metabolism disease that is characterized by growth retardation, microcephaly, hypertonia, encephalopathy, cardiomyopathy and liver dysfunction.

Identifier: DOID:0060286
Parent terms: is a mitochondrial metabolism disease
Child terms with annotated genes: combined oxidative phosphorylation deficiency 52 (1); combined oxidative phosphorylation deficiency 55 (1); combined oxidative phosphorylation deficiency 56 (1); combined oxidative phosphorylation deficiency 57 (1); combined oxidative phosphorylation deficiency 35 (1); combined oxidative phosphorylation deficiency 21 (1); combined oxidative phosphorylation deficiency 38 (1); combined oxidative phosphorylation deficiency 13 (1); combined oxidative phosphorylation deficiency 16 (1); combined oxidative phosphorylation deficiency 28 (1); combined oxidative phosphorylation deficiency 30 (1); combined oxidative phosphorylation deficiency 9 (1); combined oxidative phosphorylation deficiency 5 (1); combined oxidative phosphorylation deficiency 1 (1); combined oxidative phosphorylation deficiency 39 (1); combined oxidative phosphorylation deficiency 19 (1); combined oxidative phosphorylation deficiency 14 (1); combined oxidative phosphorylation deficiency 20 (2); combined oxidative phosphorylation deficiency 8 (1); combined oxidative phosphorylation deficiency 10 (1); combined oxidative phosphorylation deficiency 11 (1); combined oxidative phosphorylation deficiency 36 (1); combined oxidative phosphorylation deficiency 2 (1); combined oxidative phosphorylation deficiency 24 (1); combined oxidative phosphorylation deficiency 3 (1); combined oxidative phosphorylation deficiency 7 (1); combined oxidative phosphorylation deficiency 31 (1); combined oxidative phosphorylation deficiency 26 (1); combined oxidative phosphorylation deficiency 32 (1); combined oxidative phosphorylation deficiency 12 (1); combined oxidative phosphorylation deficiency 4 (1); combined oxidative phosphorylation deficiency 33 (1); combined oxidative phosphorylation deficiency 17 (1); combined oxidative phosphorylation deficiency 34 (1); combined oxidative phosphorylation deficiency 22 (1); combined oxidative phosphorylation deficiency 37 (1); combined oxidative phosphorylation deficiency 23 (1); combined oxidative phosphorylation deficiency 29 (1); combined oxidative phosphorylation deficiency 6 (1); combined oxidative phosphorylation deficiency 50 (1); combined oxidative phosphorylation deficiency 45 (1); combined oxidative phosphorylation deficiency 47 (1); combined oxidative phosphorylation deficiency 46 (1); combined oxidative phosphorylation deficiency 43 (1); combined oxidative phosphorylation deficiency 40 (1); combined oxidative phosphorylation deficiency 42 (1); combined oxidative phosphorylation deficiency 41 (1); combined oxidative phosphorylation deficiency 51 (1)
Evidence codes: IEA electronic annotation

Associated genes (3):
- mrpl-39 (Mitochondrial Ribosomal Protein, Large): implicated via orthology, IEA based on MRPL39 (Hsa)
- mrpl-49 (Large ribosomal subunit protein mL49): implicated via orthology, IEA based on MRPL49 (Hsa)
- mtcu-2 (Protein MTO1 homolog, mitochondrial): implicated via orthology, IEA based on Mto1 (Mmu)

Further genes annotated to more specific terms (48):
- ZK1010.2 (DUF155 domain-containing protein)
- atp-1 (ATP synthase subunit alpha, mitochondrial)
- rpom-1 (DNA-directed RNA polymerase)
- mrps-18C (Large ribosomal subunit protein uL3m)
- wah-1 (Pyr_redox_2 domain-containing protein)
- C53A5.17 (tRNA (guanine(37)-N(1))-methyltransferase)
- vars-1 (valine--tRNA ligase)
- C47G2.3 (Mitochondrial import inner membrane translocase subunit tim-22)
- cri-3 (Conserved regulator of innate immunity protein 3)
- mrps-22 (Mitochondrial Ribosomal Protein, Small)
- nfs-1 (cysteine desulfurase)
- elac-2 (Zinc phosphodiesterase ELAC protein 2 homolog;ribonuclease Z)
- Y67H2A.7 (Peptidase M3A/M3B catalytic domain-containing protein)
- Y71F9B.2 (Phosphatidate cytidylyltransferase, mitochondrial)
- mrps-34 (Mitochondrial Ribosomal Protein, Small)
- ears-2 (Nondiscriminating glutamyl-tRNA synthetase EARS2, mitochondrial)
- fars-2 (phenylalanine--tRNA ligase)
- pnpt-1 (polyribonucleotide nucleotidyltransferase)
- nars-2 (Aminoacyl-transfer RNA synthetases class-II family profile domain-containing protein)
- slc-25A26 (Mitochondrial carrier protein PET8)
- mrps-23 (Small ribosomal subunit protein mS23)
- Y119D3B.14 (Tr-type G domain-containing protein)
- let-630 (Small ribosomal subunit protein mS39)
- glp-4 (Valine--tRNA ligase)
- gfm-1 (Elongation factor G, mitochondrial)
- tufm-1 (Elongation factor Tu, mitochondrial)
- trx-2 (Thioredoxin;putative thioredoxin-2)
- gro-1 (C2H2-type domain-containing protein)
- mtcu-1 (TrmE-type G domain-containing protein)
- Y66D12A.7 (Glutamyl-tRNA(Gln) amidotransferase subunit C, mitochondrial)
- mrpl-12 (Mitochondrial Ribosomal Protein, Large)
- tars-1 (Threonine--tRNA ligase, cytoplasmic;threonine--tRNA ligase)
- W04C9.2 (MICOS complex subunit MIC13)
- trmt-10C.1 (RNA (guanine-9-)-methyltransferase domain-containing protein 1)
- F53G2.12 (Complex 1 LYR protein domain-containing protein;Complex1_LYR_dom domain-containing protein)
- mrps-28 (Mitochondrial Ribosomal Protein, Small)
- aars-1 (Alanine--tRNA ligase, mitochondrial)
- mrps-2 (Small ribosomal subunit protein uS2m)
- mrps-7 (Small ribosomal subunit protein uS7m)
- mrpl-44 (Large ribosomal subunit protein mL44)
- mrps-16 (Small ribosomal subunit protein bS16m)
- crls-1 (Cardiolipin synthase (CMP-forming))
- tsfm-1 (Elongation factor Ts, mitochondrial)
- mrps-14 (Small ribosomal subunit protein uS14m)
- mrps-25 (Small ribosomal subunit protein mS25)
- Y41D4A.6 (Amidase domain-containing protein;Glutamyl-tRNA(Gln) amidotransferase subunit A, mitochondrial)
- C39B5.6 (Glutamyl-tRNA(Gln) amidotransferase subunit B, mitochondrial)
- T23B5.4 (Prokaryotic-type class I peptide chain release factors domain-containing protein)
